# Migratory dendritic cell, Brain, Glioblastoma

Organism: Homo sapiens
Source: CellMarker 2.0
Tissue: Brain
Condition: Glioblastoma

Marker genes (1):
- PDCD1LG2 (programmed cell death 1 ligand 2): reported as CD273; experiment (PMID 33782623)

Papers: Single-cell profiling of myeloid cells in glioblastoma across species and disease stage reveals macrophage competition and specialization. Nature neuroscience 2021 (PMID 33782623)
